# cypa

Organism: Homo sapiens
Source: Harmonizome dataset GeneRIF Biological Term Annotations
Set type: biological term
Association: gene-biological term associations from literature-supported statements describing functions of genes
Measurement: association by literature curation

Genes (17):
- PPIA (peptidylprolyl isomerase A)
- ITK (IL2 inducible T cell kinase)
- BSG (basigin (Ok blood group))
- MMP3 (matrix metallopeptidase 3)
- PPID (peptidylprolyl isomerase D)
- AIFM1 (apoptosis inducing factor mitochondria associated 1)
- MMP9 (matrix metallopeptidase 9)
- TRIM5 (tripartite motif containing 5)
- HSP90AA1 (heat shock protein 90 alpha family class A member 1)
- NFKB1 (nuclear factor kappa B subunit 1)
- JAK2 (Janus kinase 2)
- IRF9 (interferon regulatory factor 9)
- MAPK1 (mitogen-activated protein kinase 1)
- PPIB (peptidylprolyl isomerase B)
- MAPK3 (mitogen-activated protein kinase 3)
- CXCR4 (C-X-C motif chemokine receptor 4)
- CXCL8 (C-X-C motif chemokine ligand 8)
